Organism: Homo sapiens
Source: DSigDB
Evidence: kinase inhibitor profiling, Roche panel

Targets (2):
- CDC7 (cell division cycle 7): Ki 0.501187 nM
- CLK4 (CDC like kinase 4): Ki 12.5893 nM

Compound: Kinome_376
